GO term: fungal-type vacuole
Species: Candida parapsilosis CDC317
Database: Gene Ontology annotations
Description: A vacuole that has both lytic and storage functions. The fungal vacuole is a large, membrane-bounded organelle that functions as a reservoir for the storage of small molecules (including polyphosphate, amino acids, several divalent cations (e.g. calcium), other ions, and other small molecules) as well as being the primary compartment for degradation. It is an acidic compartment, containing an ensemble of acid hydrolases. At least in S. cerevisiae, there are indications that the morphology of the vacuole is variable and correlated with the cell cycle, with logarithmically growing cells having a multilobed, reticulated vacuole, while stationary phase cells contain a single large structure.
Identifier: GO:0000324
Synonyms: vacuole, cell cycle-correlated morphology
Parent terms: is a storage vacuole; is a lytic vacuole
Child terms with annotated genes: fungal-type vacuole lumen (3); fungal-type vacuole membrane (11)
Aspect: cellular component
Evidence codes: IEA electronic annotation

Genes annotated directly: located in, IEA (14):
- CPAR2_208160 (uncharacterized protein)
- ENA2 (Na(+)-exporting P-type ATPase)
- ISC1 (inositol phosphosphingolipid phospholipase)
- CPAR2_212860 (sugar porter family MFS transporter)
- CPAR2_208190 (uncharacterized protein)
- CPAR2_804250 (alkaline phosphatase)
- CPAR2_805600 (palmitoyltransferase)
- CPAR2_401980 (calnexin)
- YCF1 (ATP-binding cassette glutathione S-conjugate transporter)
- AUT7 (ubiquitin-like protein)
- RTA3
- SEC61 (translocon subunit)
- TPK2 (cAMP-dependent protein kinase catalytic subunit)
- CPAR2_703940 (proteinase B)

Further genes annotated to more specific terms (14):
AMS1, APE2, ATG1, ATG9, CPAR2_107960, CPAR2_205010, CPAR2_504120, CPAR2_808640, HSE1, IML1, LKH1, PEP12, PTC6, VPS27
